Peptide analog 54
Homo sapiens, Probes & Drugs

Targets (4):
- TGM6 (transglutaminase 6): biochemical pActivity 4.16
- TGM1 (transglutaminase 1): biochemical pActivity 4.89
- TGM2 (transglutaminase 2): covalent; biochemical pActivity 4.76
- F13A1 (coagulation factor XIII A chain): biochemical pActivity 4.17
